# PMC10194374-mmc4.xlsx-Sheet1-mRNAs With Down-m6A And Down-expression

Organism: Homo sapiens
Source: Enrichr library Rummagene signatures
Set type: gene sets mined from supplementary tables of open-access papers
Resource: https://rummagene.com/

Labelled down (17):
RHOBTB2, MPRIP, SH3GLB2, GRTP1, PRUNE1, TBC1D8, SERINC4, MBOAT2, UNC93B1, COL4A5, PKD2, MYH10, STYXL1, ANKS1B, IPO13, MAP1A, CAMKV

Study: PMC10194374
